combined oxidative phosphorylation deficiency 40
Homo sapiens, Rat Genome Database disease ontology annotations

A combined oxidative phosphorylation deficiency that has material basis in homozygous or compound heterozygous mutation in the QRSL1 gene on chromosome 6q21.

Identifier: DOID:0112117
Synonyms: COXPD40; QRSL1-related COXPD; QRSL1-RELATED DISORDER
Parent terms: is a autosomal recessive disease; is a combined oxidative phosphorylation deficiency
Evidence codes: IAGP association of genotype and phenotype

Genes annotated directly (2):
- ZMYM2 (zinc finger MYM-type containing 2): IAGP from ClinVar PMID:25741868
- QRSL1 (glutaminyl-tRNA amidotransferase subunit QRSL1): IAGP from ClinVar; IAGP from OMIM; IAGP from ClinVar PMID:17576681; 3 more
